inorganic diphosphate phosphatase activity
Mus musculus, Gene Ontology annotations

Catalysis of the reaction: diphosphate + H2O = H+ + 2 phosphate.

Identifier: GO:0004427
Synonyms: inorganic diphosphatase activity
Parent terms: is a pyrophosphatase activity
Aspect: molecular function
Evidence codes: EXP inferred from experiment; IBA biological aspect of ancestor; IEA electronic annotation; ISO sequence orthology; ISS sequence or structural similarity

Genes annotated directly (4):
- Alpl (alkaline phosphatase, liver/bone/kidney): enables, EXP PMID:19874193; EXP PMID:23942722; EXP PMID:29174347; IEA; 1 more
- Lhpp (phospholysine phosphohistidine inorganic pyrophosphate phosphatase): enables, IEA; ISS; IBA; ISO
- Ppa1 (pyrophosphatase (inorganic) 1): enables, IEA; ISS; IBA; ISO
- Ppa2 (pyrophosphatase (inorganic) 2): enables, IEA; ISS; IBA; ISO
